# Meis2

Organism: Homo sapiens
Source: Harmonizome dataset MotifMap Predicted Transcription Factor Targets
Set type: transcription factor
Association: target gene-transcription factor associations predicted using known transcription factor binding site motifs
Measurement: association by computational motif search

Meis homeobox 2. This gene encodes a homeobox protein belonging to the TALE ('three amino acid loop extension') family of homeodomain-containing proteins. TALE homeobox proteins are highly conserved transcription regulators, and several members have been shown to be essential contributors to developmental programs. Multiple transcript variants encoding distinct isoforms have been described for this gene. [provided by RefSeq, Jul 2008] (NCBI Entrez Gene Database, 4212)

Genes (104):
ACADSB, ADAMTS14, AGAP3, ARHGAP6, ARHGEF33, ARID5B, ASB15, ASCL5, B3GALT2, BMP1, CADM1, CCDC126, CELF2, CHN2, CITED2, COL1A2, CORO7, CPA3, CYB5D2, CYLD, DDX42, DEFB133, DHX40, DICER1-AS1, DLEU1,
DRD2, DYSF, EIF6, ENAM, EPHA3, FANCM, FOXN1, FRK, GREB1L, HMGA2, HORMAD1, HOXA13, HOXD3, HSPH1, IL4, KALRN, KCNK12, KIF5C, KRTAP17-1, LAMTOR1, LHX9, LIN28A, LINC00856, MAP4K4, MAPK8IP1,
MEIS2, MGC16275, MIR3064, MIR4318, MTFP1, MTMR1, MYL1, NFIA, NFIB, ONECUT2, PALLD, PBX3, PCGF5, PDE4B, PIK3C2B, PLAC8L1, PLCB4, PLCL2, PLD5, PPARGC1B, PPFIA2, PROKR1, PXDN, R3HCC1, RAB24,
RB1, SARS1, SENP2, SH2D1A, SLC38A12, SLC4A3, SLC8A3, SMDT1, SMYD1, SOX4, TANC1, TBX2, TGIF1, TLE4, TMEM237, TMEM35A, TNFRSF19, TRAC, TRIM24, TRMO, TSHZ1, USP15, USP47, VPS37A, WAC,
WDFY3, WWC1, XRN2, ZFHX2
